Organism: Drosophila melanogaster
Source: Alliance of Genome Resources curated wild-type expression

Genes expressed here (1):
- fru (fruitless): (adult stage, immunohistochemistry) PMID:24440391; (adult stage, in situ reporter) PMID:24440391

Structure: adult fruitless aSP3 neuron
Adult fruitless neuron with its soma in the anterior superior protocerebrum, in a cleft between the anterior optic tubercle and the mushroom body lobe junction, and a descending projection that innervates all three thoracic neuromeres (Yu et al., 2010).
Identifier: FBbt:00110553
Synonyms: fru-aSP3
Parent terms: is a supraesophageal ganglion neuron; is a fruitless expressing neuron; is a adult descending neuron; is a adult CNS neuron
